GO term: kinesin binding
Species: Bos taurus
Database: Gene Ontology annotations
Description: Interacting selectively and non-covalently and stoichiometrically with kinesin, a member of a superfamily of microtubule-based motor proteins that perform force-generating tasks such as organelle transport and chromosome segregation.
Identifier: GO:0019894
Parent terms: is a cytoskeletal protein binding
Aspect: molecular function
Evidence codes: IBA biological aspect of ancestor; IEA electronic annotation

Genes annotated directly (2):
- SPAG9 (sperm associated antigen 9): enables, IBA; IEA
- PLEKHM2 (pleckstrin homology and RUN domain containing M2): enables, IBA; IEA

Genes annotated directly: enables, IEA (20):
AP1G1, NEK6, MAPK8IP2, SACK1D, CROCC, ATCAY, TTBK2, TOR1A, KIFAP3, ACTB, KTN1, PRC1, KCNC1, ARHGEF10, KIFBP, KIF18B, SNCA, MAPK8IP1, SHTN1, MAP7D2

Genes annotated directly: enables, IBA (4):
IFT88, KLC3, KLC4, TOR1B
